Microcephaly
Homo sapiens, DisGeNET, curated associations

UMLS: C0025958
Class: Congenital Abnormality

Associated genes (67):
- TRAIP (TRAF interacting protein): score 0.61; CTD, GENOMICS_ENGLAND; 1 papers
- CEP63 (centrosomal protein 63): score 0.60; CTD, GENOMICS_ENGLAND; 2 papers
- DYRK1A (dual specificity tyrosine phosphorylation regulated kinase 1A): score 0.50; GENOMICS_ENGLAND; 1 papers
- FOXG1 (forkhead box G1): score 0.50; CTD; 1 papers
- CASK (calcium/calmodulin dependent serine protein kinase): score 0.50; CTD; 1 papers
- WDR62 (WD repeat domain 62): score 0.50; CTD; 2 papers
- SLC2A1 (solute carrier family 2 member 1): score 0.48; CTD; 2 papers
- LIG4 (DNA ligase 4): score 0.47; GENOMICS_ENGLAND; 1 papers
- PNKP (polynucleotide kinase 3'-phosphatase): score 0.47; CTD; 1 papers
- PQBP1 (polyglutamine binding protein 1): score 0.45; CTD; 3 papers
- MFSD2A (MFSD2 lysolipid transporter A, lysophospholipid): score 0.45; CTD; 2 papers
- SLC9A6 (solute carrier family 9 member A6): score 0.44; GENOMICS_ENGLAND; 0 papers
- EIF2S3 (eukaryotic translation initiation factor 2 subunit gamma): score 0.43; GENOMICS_ENGLAND; 1 papers
- KIF2A (kinesin family member 2A): score 0.43; CTD; 1 papers
- ERCC6 (ERCC excision repair 6, chromatin remodeling factor): score 0.42; CTD; 2 papers
- ORC1 (origin recognition complex subunit 1): score 0.42; CTD; 1 papers
- KIF14 (kinesin family member 14): score 0.42; GENOMICS_ENGLAND; 1 papers
- DONSON (DNA replication fork stabilization factor DONSON): score 0.42; CTD; 1 papers
- UFM1 (ubiquitin fold modifier 1): score 0.42; GENOMICS_ENGLAND; 1 papers
- CPAP (centrosome assembly and centriole elongation protein): score 0.42; GENOMICS_ENGLAND; 1 papers
- GPT2 (glutamic--pyruvic transaminase 2): score 0.42; GENOMICS_ENGLAND; 1 papers
- BUB1B (BUB1 mitotic checkpoint serine/threonine kinase B): score 0.41; CTD; 1 papers
- CENPF (centromere protein F): score 0.41; GENOMICS_ENGLAND; 1 papers
- NSD2 (nuclear receptor binding SET domain protein 2): score 0.41; GENOMICS_ENGLAND; 1 papers
- NUP214 (nucleoporin 214): score 0.41; GENOMICS_ENGLAND; 1 papers
- DNM1L (dynamin 1L): score 0.41; CTD; 1 papers
- PLK4 (polo like kinase 4): score 0.41; CTD; 1 papers
- KIFBP (kinesin family binding protein): score 0.41; CTD; 1 papers
- PUS7 (pseudouridine synthase 7): score 0.41; GENOMICS_ENGLAND; 1 papers
- MIR17HG (miR-17-92a-1 cluster host gene): score 0.41; CTD; 1 papers
- DYNC1I2 (dynein cytoplasmic 1 intermediate chain 2): score 0.40; GENOMICS_ENGLAND; 1 papers
- IARS1 (isoleucyl-tRNA synthetase 1): score 0.40; GENOMICS_ENGLAND; 1 papers
- KIF5C (kinesin family member 5C): score 0.40; CTD; 1 papers
- TCF4 (transcription factor 4): score 0.40; CTD; 1 papers
- TRRAP (transformation/transcription domain associated protein): score 0.40; GENOMICS_ENGLAND; 2 papers
- ZNHIT3 (zinc finger HIT-type containing 3): score 0.40; GENOMICS_ENGLAND; 1 papers
- FARSB (phenylalanyl-tRNA synthetase subunit beta): score 0.40; GENOMICS_ENGLAND; 1 papers
- STAG2 (STAG2 cohesin complex component): score 0.40; GENOMICS_ENGLAND; 1 papers
- NCAPH (non-SMC condensin I complex subunit H): score 0.40; GENOMICS_ENGLAND; 1 papers
- SIN3A (SIN3 transcription regulator family member A): score 0.40; CTD; 1 papers
- UFC1 (ubiquitin-fold modifier conjugating enzyme 1): score 0.40; GENOMICS_ENGLAND; 1 papers
- ZC4H2 (zinc finger C4H2-type containing): score 0.40; CTD; 1 papers
- TSEN34 (tRNA splicing endonuclease subunit 34): score 0.40; CTD; 1 papers
- PUS3 (pseudouridine synthase 3): score 0.40; GENOMICS_ENGLAND; 1 papers
- TSEN54 (tRNA splicing endonuclease subunit 54): score 0.40; CTD; 1 papers
- TUBG1 (tubulin gamma 1): score 0.31; CTD; 1 papers
- STAMBP (STAM binding protein): score 0.31; CTD; 1 papers
- METTL5 (methyltransferase 5, N6-adenosine): score 0.31; GENOMICS_ENGLAND; 1 papers
- PCDH12 (protocadherin 12): score 0.31; GENOMICS_ENGLAND; 4 papers
- AGMO (alkylglycerol monooxygenase): score 0.31; GENOMICS_ENGLAND; 2 papers
- ATP1A2 (ATPase Na+/K+ transporting subunit alpha 2): score 0.30; GENOMICS_ENGLAND; 1 papers
- CARS1 (cysteinyl-tRNA synthetase 1): score 0.30; GENOMICS_ENGLAND; 1 papers
- DYNC1H1 (dynein cytoplasmic 1 heavy chain 1): score 0.30; CTD; 1 papers
- DNMT3A (DNA methyltransferase 3 alpha): score 0.30; CTD; 1 papers
- GOT2 (glutamic-oxaloacetic transaminase 2): score 0.30; GENOMICS_ENGLAND; 1 papers
- LSS (lanosterol synthase): score 0.30; GENOMICS_ENGLAND; 1 papers
- TBCD (tubulin folding cofactor D): score 0.30; CTD; 2 papers
- H4C3 (H4 clustered histone 3): score 0.30; CTD; 1 papers
- SLC5A6 (solute carrier family 5 member 6): score 0.30; GENOMICS_ENGLAND; 1 papers
- ZNF292 (zinc finger protein 292): score 0.30; GENOMICS_ENGLAND; 1 papers
- BRD4 (bromodomain containing 4): score 0.30; GENOMICS_ENGLAND; 1 papers
- PISD (phosphatidylserine decarboxylase): score 0.30; GENOMICS_ENGLAND; 1 papers
- TMX2 (thioredoxin related transmembrane protein 2): score 0.30; GENOMICS_ENGLAND; 1 papers
- CCDC88A (coiled-coil and HOOK domain protein 88A): score 0.30; GENOMICS_ENGLAND; 1 papers
- ZMIZ1 (zinc finger MIZ-type containing 1): score 0.30; GENOMICS_ENGLAND; 2 papers
- TSEN2 (tRNA splicing endonuclease subunit 2): score 0.30; CTD; 1 papers
- NTNG2 (netrin G2): score 0.30; GENOMICS_ENGLAND; 1 papers
